# positive regulation of nitrogen utilization

Organism: Arabidopsis thaliana
Source: Gene Ontology annotations
Aspect: biological process
Evidence codes: IMP mutant phenotype

Any process that activates or increases the frequency, rate or extent of nitrogen utilization.

Genes annotated directly (1):
- PLDEPSILON (phospholipase D alpha 4): acts upstream of or within, IMP PMID:19143999

Identifier: GO:0045848
Synonyms: up regulation of nitrogen utilization; up-regulation of nitrogen utilization; upregulation of nitrogen utilization
Parent terms: is a regulation of nitrogen utilization; is a positive regulation of response to nutrient levels
Regulates: positively regulates nitrogen utilization
